Transcription factor: Nfil3 (nuclear factor, interleukin 3, regulated)
Organism: Mus musculus
Source: TFLink, small- and large-scale evidence

Targets (1823):
1700056E22Rik, 1700102P08Rik, 2010315B03Rik, 2610021A01Rik, 3110070M22Rik, 4930447C04Rik, 4930513O06Rik, 9130230L23Rik, 9430015G10Rik, A1bg, A1cf, A930033H14Rik, Aacs, Aadac, Aadat, Aars1, Aasdhppt, Abca16, Abca4, Abca6, Abca8b, Abcb11, Abcb1a, Abcb4, Abcc2,
Abcc3, Abcd2, Abcf1, Abcf2, Abcg5, Abcg8, Abhd11, Abhd13, Abhd15, Abhd5, Ablim1, Ablim2, Abtb2, Acaa1a, Acad9, Acadm, Acadsb, Acbd4, Acbd5, Acmsd, Acnat2, Acot4, Acox1, Acox2, Acsl1,
Acsm1, Acsm3, Acss2, Acss3, Adam32, Adamts6, Adcy10, Adcy3, Adgra2, Adgrf1, Adgrg2, Adgrl2, Adh1, Adh7, Adipor2, Adnp, Adtrp, Agmo, Agpat1, Agt, Agxt, Ahctf1, Ahcy, Ahcyl1, Ahsg,
Aimp1, Airim, Akap1, Akap13, Akap7, Akr1b7, Akr1c12, Akr1c13, Akr1c14, Akr1c19, Akr1c20, Akr1d1, Akt2, Aktip, Alb, Albfm1, Aldh16a1, Aldh8a1, Aldh9a1, Aldob, Alg9, Alpl, Als2, Amacr, Ambp,
Ambra1, Amdhd2, Amfr, Ammecr1l, Amotl2, Ampd2, Amy1, Anapc16, Anapc5, Ang, Angptl1, Angptl3, Angptl4, Angptl8, Ank3, Ankrd13a, Ankrd13c, Ankrd22, Ankrd40, Anks1, Anks4b, Anpep, Ap1ar, Ap1g1, Ap2b1,
Ap3m1, Ap5s1, Apba3, Apcs, Apmap, Apoa2, Apoa5, Apobec1, Apoc2, Apoc3, Apoc4, Apoe, Apoh, Apol7a, Apon, Aqp8, Aqp9, Arap1, Arfgap2, Arhgap11a, Arhgap24, Arhgap26, Arhgap32, Arhgef26, Arid1b,
Arid2, Arl1, Armh1, Arnt, Arpc4, Arsa, Asf1b, Asgr2, Aspa, Aspscr1, Asxl2, Atad5, Atf1, Atf6, Atg2a, Atg7, Atp1b1, Atp2c2, Atp5f1b, Atp5mf, Atp5pf, Atp6v1h, Atxn1, Atxn2, Atxn7l1,
Atxn7l3b, Aunip, Aup1, Azgp1, Azin1, B9d1, Babam1, Bach2, Bag6, Banp, Baz1b, Bbox1, BC029722, BC049762, Bcar3, Bche, Bcl2l1, Bcl6, Bdh1, Blnk, Bloc1s2, Bloc1s5, Bltp1, Bltp3a, Blvrb,
Bmf, Bmp2k, Bmp4, Bms1, Bnip2, Bnip3, Bod1l, Bok, Bptf, Brd10, Bri3, Brix1, Brms1, Brpf3, Btf3l4, Btg1, C2, C3, C4b, C8a, C8b, C9, Ca5a, Ca8, Cab39l,
Cald1, Camk1d, Camk2d, Casd1, Casp2, Cblc, Cbs, Ccar2, Ccdc141, Ccdc162, Ccdc169, Ccdc174, Ccdc191, Ccdc22, Ccdc30, Ccdc47, Ccdc57, Ccdc62, Ccdc77, Ccdc85c, Ccdc86, Ccl27a, Ccl9, Ccnk, Ccnl1,
Ccp110, Ccser2, Cct8, Cd160, Cd302, Cd81, Cdan1, Cdc123, Cdca5, Cdca8, Cdcp1, Cdipt, Cdiptos, Cdk11b, Cdk13, Cebpd, Celf2, Cenpa, Cenpo, Cenpv, Cep120, Cep126, Cep85, Cep95, Cerkl,
Cers2, Cers6, Ces1b, Ces1c, Ces1e, Ces1f, Ces1g, Ces2a, Ces2c, Ces2e, Ces3a, Ces3b, Cfap210, Cfap410, Cfap54, Cfb, Cfh, Cfhr1, Cfhr2, Cfhr4, Chchd10, Chchd2, Chd2, Chd3, Chd7,
Chek1, Chic2, Chka, Chmp7, Chordc1, Chp1, Chrna2, Chtop, Ciao1, Ciao3, Cideb, Cimip3, Cipc, Cisd1, Clcn3, Cldn3, Clk2, Clmp, Cln8, Clp1, Clptm1, Clptm1l, Clu, Cmah, Cmbl,
Cmtm8, Cndp1, Cnksr3, Cnmd, Cnn3, Cnot1, Cnot10, Cnot12, Cnppd1, Cnst, Cobll1, Col15a1, Commd1, Commd3, Commd4, Cop1, Copa, Copb1, Cope, Copg1, Cops2, Coq3, Coq4, Coro2a, Cox15,
Cox16, Cox18, Cox20, Cox5a, Cox6c, Coxfa4, Cp, Cpb2, Cpeb3, Cpn2, Cpped1, Cps1, Cpxm1, Crat, Creb5, Creg1, Creld1, Crip2, Crlf3, Crls1, Crp, Crybb3, Cs, Csad, Cspg5,
Csrp3, Ctnnbl1, Ctns, Ctsb, Ctsc, Ctsl, Cul2, Cul3, Cwc25, Cwf19l2, Cxcl10, Cxcl11, Cyb5d1, Cyp17a1, Cyp1a2, Cyp26a1, Cyp2a12, Cyp2a22, Cyp2b10, Cyp2c23, Cyp2c29, Cyp2c37, Cyp2c38, Cyp2c39, Cyp2c50,
Cyp2c67, Cyp2c68, Cyp2d26, Cyp2d40, Cyp2e1, Cyp2r1, Cyp3a11, Cyp3a13, Cyp3a25, Cyp3a59, Cyp4a10, Cyp4a12a, Cyp4a12b, Cyp4a32, Cyp4f15, Cyp7a1, Cys1, Cyth1, Czib, D130043K22Rik, D16Ertd472e, D5Ertd579e, D630039A03Rik, Dapk1, Dbi,
Dbr1, Dcaf11, Dcaf13, Dcaf5, Dcakd, Dctn2, Dcun1d1, Ddah1, Ddx20, Ddx3y, Ddx41, Ddx42, Ddx49, Ddx51, Ddx54, Defb1, Dennd6b, Depp1, Dhps, Dhrs3, Dhx16, Dhx29, Dhx32, Dhx33, Dhx8,
Dio1, Dis3, Dlat, Dlc1, Dmac1, Dna2, Dnai7, Dnaja3, Dnajb12, Dnajb4, Dnajb6, Dnajc16, Dnajc19, Dnajc22, Dnase2b, Dock3, Dop1b, Dph5, Dpy30, Dram2, Dsc2, Dsp, Dtwd2, Dtx1, Dtx4,
Dus2, Dusp10, Dusp16, Dusp23, Dux, Dynll2, Dyrk2, Dyrk3, E030025P04Rik, E030030I06Rik, E2f3, Eapp, Echs1, Eci1, Eci2, Ecpas, Ecsit, Eef1a1, Eef1g, Eef2, Eepd1, Efna1, Efnb1, Egf, Egfr,
Eif1, Eif2b3, Eif2b5, Eif4e, Eif4g1, Elane, Ell2, Elmod3, Elovl1, Elovl5, Elp3, Emc10, Emc7, Emd, Emg1, Eml4, Eno1, Enpep, Entpd5, Entpd8, Eomes, Epb41l1, Epb41l4b, Epg5, Epha2,
Epn1, Eprs1, Eps15l1, Erap1, Erc1, Ergic1, Ergic2, Erlin1, Errfi1, Esf1, Esrp2, Esrra, Esyt2, Etfbkmt, Etfrf1, Etnk2, Etnppl, Etv6, Evi5l, Ewsr1, Exph5, Ext1, F10, F11, F13b,
F2, F3, F9, Fads2, Faf1, Fah, Fahd1, Fam107b, Fam120a, Fam13a, Fam169b, Fam174c, Fam20a, Fam216a, Fam47e, Fam50b, Fancc, Fas, Fastkd5, Fbxl19, Fbxl6, Fbxo21, Fbxo31, Fbxo36, Fbxw7,
Fcna, Fdxacb1, Fermt2, Fetub, Fezf1, Ffar2, Fga, Fgd4, Fgf1, Fgf2, Fgf21, Fgfr1, Fgfr3, Fgg, Fggy, Fgl1, Fh1, Fhad1, Fign, Fkbp14, Fkbp15, Fkbp5, Fkbp7, Fktn, Fmo1,
Fmo5, Fos, Fosl2, Foxa2, Frmd4b, Frmd7, Fryl, Ftcd, Ftsj1, Fubp1, Furin, Fxyd1, Fzd5, G0s2, G6pc1, Gabarapl1, Gabpb2, Galk2, Galnt9, Galr3, Gapdh, Gapdhrt, Gas1, Gask1a, Gata4,
Gata6, Gatd1, Gatd3a, Gbp10, Gbp11, Gbp2, Gbp5, Gbp6, Gbp7, Gc, Gcat, Gck, Gckr, Gde1, Gdf9, Gemin2, Get1, Gfm2, Gfra1, Ggcx, Ggnbp2, Ghitm, Ghr, Gin1, Glce,
Glyat, Gm10032, Gm10549, Gm10563, Gm10642, Gm10715, Gm10717, Gm10719, Gm10720, Gm10762, Gm16253, Gm20547, Gm20695, Gm28557, Gm42791, Gm42878, Gm43302, Gm49342, Gm4952, Gm7008, Gm826, Gmeb1, Gmfb, Gne, Gnl1,
Gnpnat1, Gns, Gorab, Gorasp2, Got1, Gpatch2, Gpbp1, Gphn, Gpkow, Gpn3, Gpr146, Gpt, Gpx1, Gpx4, Grn, Gsap, Gsk3a, Gspt1, Gsr, Gss, Gsta1, Gsta2, Gsta3, Gsta4, Gsta5,
Gstm4, Gstp1, Gstt1, Gtf2f2, Gtpbp1, Gtpbp2, Gtpbp6, Gzf1, H2-K1, H3-3a, H3c2, H4c1, H6pd, Haao, Habp2, Hacd3, Hacl1, Hagh, Hal, Hao1, Haspin, Haus6, Hbs1l, Hcar2, Hcfc1r1,
Hdac11, Hdac4, Hdac5, Hdhd3, Hectd1, Herpud1, Hes6, Hexim2, Hgfac, Hikeshi, Hint3, Hjurp, Hmgb1, Hnf1a, Hnrnpa2b1, Hnrnph1, Hnrnph3, Hnrnpk, Hnrnpu, Hook2, Hpd, Hpgd, Hpn, Hpx, Hrg,
Hsd11b1, Hsd17b13, Hsd3b1, Hsd3b3, Hspa14, Hspa1b, Hspb1, Hspbap1, Hspd1, Hspe1, Htra2, Hyi, Id2, Ifi27, Ifih1, Ifitm3, Ifrd1, Ift20, Ift22, Ift27, Igf2, Igfbp1, Igfbp4, Igsf8, Igtp,
Ikbkg, Ikzf5, Il13ra1, Il15ra, Il1rap, Il1rn, Il4ra, Il6st, Ilrun, Ing3, Inhbe, Inhca, Ino80, Ino80b, Insig2, Ints4, Ints8, Ip6k2, Ipmk, Ipo8, Irak1bp1, Irf2, Irf2bp1, Irf2bpl, Irf5,
Irgm2, Isg20l2, Itga1, Itgb5, Itih1, Itih2, Itih3, Itm2b, Itpripl1, Iyd, Jade1, Jak1, Jpt2, Kalrn, Kank1, Kat14, Kat2b, Kat7, Kbtbd3, Kbtbd7, Kcnq3, Keg1, Kif13a, Kifap3, Kifc5b,
Klb, Klf15, Klf3, Klhdc7a, Klhdc8a, Klhl12, Klhl9, Klkb1, Kmt2a, Kmt2b, Kng1, Kng2, Krt18, Krt23, Krt4, Kxd1, Kynu, Lamb3, Lamc3, Lap3, Larp4b, Lars1, Lbp, Lcn2, Lcorl,
Lctl, Ldha, Ldlrad3, Leap2, Lect2, Lefty1, Lgals8, Lgals9, Lgalsl, Lhx1, Lias, Lig4, Lims2, Lin52, Lipc, Lipe, Lman1, Lmbrd1, Lmo7, Lonrf1, Lonrf3, Lpar6, Lpin2, Lrig1, Lrmda,
Lrp1, Lrp2bp, Lrrc40, Lrrc41, Lrrc61, Lsm3, Lsm4, Ltbr, LTO1, Luc7l, Ly6g2, Lyn, Lztfl1, Lzts2, Macf1, Mad2l2, Madd, Mafg, Magi3, Magoh, Malsu1, Man1b1, Map2k6, Map2k7, Map3k1,
Map3k11, Map3k21, Map4k3, Map7d1, Map9, Mapk6, Mapkapk2, Mapkapk5, Marchf7, Marveld1, Masp2, Mat1a, Mbl2, Mblac1, Mbnl1, Mbtd1, Mcee, Mcf2l, Mcm10, Mcur1, Mdfic, Med24, Med27, Med31, Med6,
Mef2d, Megf8, Meis1, Mettl17, Mettl25b, Mfap1a, Mfap1b, Mfn2, Mgat1, Mgme1, Mgmt, Mgrn1, Mgst1, Mia2, Mical2, Micos10, Micos13, Mid1, Mideas, Midn, Mims1, Mindy1, Mindy3, Mknk2, Mlf2,
Mme, Mmp11, Mn1, Mnat1, Mob4, Mocs1, Mocs2, Mogat1, Morc3, Mospd3, Mphosph10, Mpnd, Mpst, Mpzl2, Mrap, Mrpl1, Mrpl12, Mrpl14, Mrpl23, Mrpl32, Mrpl35, Mrpl44, Mrpl48, Mrps30, Mrps31,
Ms4a6b, Msl2, Mtarc1, Mtarc2, Mtg1, Mthfsd, Mtln, Mtmr4, Mtpap, Mtrex, Mttp, Mtus1, Mug1, Mul1, Mup10, Mup11, Mup14, Mup18, Mup20, Mup21, Mup3, Mup6, Mup7, Mycl, Myh9,
Myo10, Myo1c, Myo9a, N4bp2, N4bp2l2, Naa30, Naa38, Naa60, Nadk2, Naf1, Nagpa, Nags, Nap1l1, Naprt, Nat8f3, Nat8l, Nbeal2, Nceh1, Nck1, Nckap5, Ncoa2, Ncoa4, Ndel1, Ndor1, Ndrg2,
Ndufa7, Ndufaf4, Ndufaf5, Ndufc2, Necab1, Nedd1, Nek4, Nek8, Nelfa, Nelfe, Neu1, Neu2, Neu3, Nf2, Nfe2l2, Nfia, Nfib, Nfil3, Nfx1, Nfxl1, Nfyb, Ngef, Nhlrc3, Niban2, Nipsnap1,
Nisch, Nit1, Nlrp12, Nmbr, Nmi, Nmt1, Nnmt, Noc4l, Nos1ap, Notch1, Npas2, Nphp1, Npr1, Nprl3, Nqo2, Nr1h4, Nr1i2, Nr1i3, Nr2c1, Nr2f6, Nr6a1, Nrbf2, Nrep, Nrg4, Nrip1,
Nrros, Nsa2, Nsun4, Nsun6, Nuak2, Nudt12, Nudt13, Nudt19, Nuf2, Numb, Nup133, Nup153, Nup42, Nup54, Oaf, Ociad2, Odr4, Oga, Ogt, Olfm3, Olig1, Opa1, Optn, Or1i2, Or9m1b,
Orai1, Orc5, Orm1, Orm2, Ormdl3, Osbpl1a, Osbpl3, Osbpl5, Osbpl8, Ostf1, Otc, Otud7b, Otulin, Oxsm, P2ry14, Pa2g4, Pabpc4, Pacsin2, Pafah2, Pah, Palld, Pank1, Pappa2, Papss2, Paqr7,
Pard3, Parp3, Pask, Paxbp1, Pbld1, Pbld2, Pcbd1, Pcca, Pck1, Pcmt1, Pcnx3, Pcsk6, Pcsk7, Pctp, Pcyox1, Pdcd2, Pdcd7, Pde7a, Pde8a, Pdhb, Pdk1, Pdss1, Pdss2, Pdxk, Pdzk1,
Pdzrn3, Pemt, Per1, Per2, Per3, Pes1, Pex11g, Pex12, Pex26, Pex3, Pfdn2, Pfdn4, Pfn4, Pgghg, Pglyrp2, Phb2, Phf12, Phf14, Phf23, Phlpp1, Phospho2, Phrf1, Phyh, Pigr, Pik3r1,
Pipox, Pkdcc, Pkp4, Pla1a, Pla2g4f, Pla2g6, Plcg1, Plec, Plekha4, Plekha8, Plekhg3, Plekhg6, Plekhh3, Plin5, Plk3, Plod3, Plpp3, Plscr2, Pm20d1, Pnp, Pnpla7, Pnpla8, Pnrc1, Poldip3, Polg,
Polr1f, Polr1g, Polr2b, Polr2m, Polr3b, Polr3k, Pop1, Pou2f1, Ppara, Ppp1r11, Ppp1r13l, Ppp1r15a, Ppp1r15b, Ppp1r16a, Ppp1r3b, Ppp1r3c, Ppp1r7, Ppp2r1b, Ppp2r2d, Ppp4r3a, Ppp5c, Ppp6r1, Ppt1, Ppt2, Prcc,
Prdx5, Prdx6, Prex2, Prkag2, Prlr, Prn, Prnp, Proc, Proser1, Proz, Prpf38b, Prps1, Prr13, Prr3, Prune1, Psen2, Psma2, Psmb2, Psmb6, Psmd1, Psmd12, Psmd3, Psmd5, Psmd8, Psmd9,
Psme1, Psme4, Ptch1, Ptch2, Ptgs2, Ptov1, Ptp4a1, Ptp4a2, Ptpa, Ptpn12, Ptpn21, Ptpn23, Ptprd, Ptprf, Ptrhd1, Pum3, Purb, Pus10, Pxn, Pxylp1, Pym1, Pzp2, Qdpr, Qsox1, Qtrt2,
R3hcc1l, R3hdm1, R3hdm2, Rab11a, Rab24, Rab30, Rab40c, Rab43, Rab7, Rabgap1, Rabggta, Rabggtb, Rack1, Rad1, Rad23a, Rad52, Raf1, Ralgapa2, Ramacl, Rarb, Rarres1, Rarres2, Rbm25, Rbm39, Rbm47,
Rbms2, Rbp4, Rbpms, Rc3h2, Rcan1, Rcbtb1, Rcc1, Rdh1, Rdh16, Rdh16f1, Rdh16f2, Rdh5, Rdh7, Rdh9, Rdx, Recql5, Repin1, Rest, Retreg1, Retreg2, Retsat, Rfc5, Rffl, Rgn, Rhbdd3,
Rhobtb1, Rida, Rita1, Rmi1, Rmp64, Rnase4, Rnf103, Rnf123, Rnf125, Rnf144b, Rnf149, Rnf186, Rnf24, Rnf32, Rnmt, Rnpep, Rorc, Rpain, Rpl13a, Rpl18, Rpl19, Rpl24, Rpl26, Rpl3, Rpl30,
Rpl36, Rpl9, Rpp14, Rpp38, Rps10, Rps18, Rps23, Rps24, Rps28, Rps6kb2, Rps6kc1, Rps9, Rptor, Rpusd2, Rrm1, Rrp9, Rsad1, Rsrc1, Rtf2, Rtkn, Rwdd3, Rxrg, S1pr2, Saa4, Samhd1,
Sap30bp, Sardh, Sash1, Saxo5, Sbf2, Scap, Scarb1, Scly, Scp2, Scrib, Sdc4, Sdr9c7, Sec14l2, Sec14l4, Sec16a, Sec16b, Sec24a, Sec24d, Sec62, Sectm1b, Selenop, Sema4g, Senp8, Sephs2, Septin11,
Sergef, Serpina11, Serpina1a, Serpina1b, Serpina1d, Serpina3k, Serpina3m, Serpina6, Serpina7, Serpinc1, Serpind1, Serpinf1, Serpinf2, Serping1, Set, Setd3, Sf3b2, Sfi1, Sft2d1, Sgk2, Sgms1, Sgsm2, Sh2d4a, Sh3d19, Sh3pxd2a,
Shfl, Siah2, Sigmar1, Sil1, Sin3a, Sipa1l2, Ski, Slc10a1, Slc10a3, Slc11a2, Slc13a2, Slc13a4, Slc15a4, Slc16a12, Slc16a2, Slc16a5, Slc17a1, Slc17a2, Slc17a3, Slc17a4, Slc19a2, Slc20a2, Slc22a1, Slc22a26, Slc22a28,
Slc22a30, Slc22a4, Slc22a7, Slc23a1, Slc25a10, Slc25a19, Slc25a21, Slc25a22, Slc25a23, Slc25a25, Slc25a32, Slc25a39, Slc25a45, Slc25a47, Slc25a51, Slc25a53, Slc26a1, Slc27a2, Slc27a5, Slc29a1, Slc2a2, Slc2a5, Slc2a9, Slc31a1, Slc33a1,
Slc35d2, Slc35e2, Slc35f5, Slc37a2, Slc38a2, Slc38a6, Slc39a10, Slc39a14, Slc41a2, Slc45a4, Slc47a1, Slc49a4, Slc4a9, Slc51b, Slc52a2, Slc60a2a, Slc7a2, Slc7a5, Slco1a1, Slco1a8, Slco2a1, Slco2b1, Slpi, Smad3, Smim10l1,
Smim35, Smlr1, Smn1, Smu1, Smyd2, Snrpc, Sntb1, Snx15, Snx21, Snx29, Snx3, Snx32, Snx5, Soat2, Socs2, Socs3, Sorbs3, Sp3, Spata1, Spata17, Sphk2, Spin1, Spmip2, Spns1, Spred2,
Sptssb, Sqor, Srebf1, Srprb, Srsf7, Ssbp3, St6gal1, St6galnac2, St6galnac6, Stap2, Stard13, Stard4, Stat3, Stat5a, Stat5b, Stau1, Steap3, Steap4, Stimate, Stk35, Stk40, Stoml1, Stra6l, Strap, Stt3b,
Stub1, Stx12, Stx18, Sucla2, Suclg1, Suds3, Sult1a1, Sult1b1, Sult1d1, Sult2a3, Sult2a8, Sult5a1, Sumo3, Surf1, Surf2, Surf6, Swi5, Syde2, Syn3, Syne3, Synj2bp, Synpo, Sypl1, Sys1, Taco1,
Tada3, Taf1c, Taf1d, Tanc2, Taok3, Tardbp, Tars1, Tatdn2, Tbc1d10b, Tbc1d14, Tbcd, Tbce, Tbcel, Tbck, Tcf7l2, Tdg, Tedc2, Tef, Ten1, Tent4a, Tent4b, Tex12, Tex14, Tfb2m, Tgfbr2,
Tgif1, Tgif2, Them4, Thoc1, Thoc6, Thra, Thrap3, Thrsp, Thumpd3, Tie1, Tifa, Timd2, Timm17a, Timm21, Timm29, Timm44, Tkfc, Tkt, Tlcd1, Tlcd2, Tlcd4, Tlr11, Tm4sf4, Tm9sf2, Tmbim4,
Tmbim6, Tmc1, Tmcc1, Tmco6, Tmed2, Tmed3, Tmed4, Tmem101, Tmem109, Tmem11, Tmem115, Tmem127, Tmem140, Tmem156, Tmem171, Tmem203, Tmem25, Tmem267, Tmem38b, Tmem39a, Tmem42, Tmem63a, Tmem82, Tmem86b, Tmem98,
Tmprss6, Tmt1b, Tnfaip1, Tnfsf13, Tnk2, Tnpo3, Tns1, Tob2, Tollip, Top1, Topbp1, Tor1aip1, Tor3a, Tpr, Trabd, Trak1, Trappc10, Trappc9, Trdmt1, Treh, Trib1, Trim34a, Trim39, Trio, Trip12,
Trir, Trmt1, Trmt13, Trmt44, Trmt5, Trp53i13, Trpc4ap, Trpm8, Trub2, Tsc22d1, Tsc22d3, Tshz2, Tspan31, Tst, Tstd1, Ttbk2, Ttc23, Ttc39c, Ttc39d, Ttc7, Ttll11, Ttr, Tuba1c, Tubgcp6, Twf1,
Txlna, Txndc12, Tymp, Tysnd1, Tyw2, Tyw5, Ube2c, Ube2e2, Ube2v2, Ubl4a, Ubox5, Ubp1, Ubqln1, Uevld, Ufl1, Ugt1a1, Ugt1a6b, Ugt2a3, Ugt2b1, Ugt2b34, Ugt2b35, Ugt2b36, Ugt2b5, Ugt3a1, Ugt3a2,
Ung, Uox, Upb1, Upp2, Uqcc4, Uqcc6, Uqcrb, Uqcrh, Uqcrq, Urad, Usf1, Ushbp1, Usp16, Usp2, Usp4, Usp46, Usp53, Usp54, Usp6nl, Utp18, Uvssa, Vamp8, Vasp, Vmn1r4, Vmp1,
Vnn3, Vpreb3, Vps18, Vps52, Vrk1, Vrk2, Vta1, Vwa2, Wdfy1, Wdr37, Wdr7, Wdr76, Wee1, Wnt5b, Xdh, Xk, Xpc, Xrcc5, Xrn2, Yaf2, Yars2, Yif1b, Yipf2, Zbed4, Zbtb10,
Zbtb12, Zbtb20, Zbtb39, Zbtb43, Zbtb44, Zbtb48, Zc3h12d, Zc3h14, Zeb1, Zfand3, Zfand4, Zfhx2, Zfhx4, Zfp111, Zfp113, Zfp212, Zfp219, Zfp235, Zfp27, Zfp35, Zfp385b, Zfp395, Zfp444, Zfp457, Zfp458,
Zfp597, Zfp607b, Zfp612, Zfp644, Zfp689, Zfp696, Zfp708, Zfp719, Zfp809, Zfp91, Zfp949, Zfp975, Zfp988, Zfpl1, Zfyve1, Zfyve9, Zhx2, Zmynd8, Znfx1, Znhit1, Znhit3, Znrf1, Zup1
